Organism: Escherichia coli K-12
Source: Gene Ontology annotations
Aspect: biological process
Evidence codes: IDA direct assay

Genes annotated directly (1):
- arnA (fused UDP-4-amino-4-deoxy-L-arabinose formyltransferase/UDP-glucuronate dehydrogenase): involved in, IDA PMID:23072385

GO term: UDP-D-xylose biosynthetic process
The chemical reactions and pathways resulting in the formation of UDP-D-xylose, uridinediphosphoxylose, a substance composed of xylose in glycosidic linkage with uridine diphosphate.
Identifier: GO:0033320
Synonyms: UDP-D-xylose anabolism; UDP-D-xylose biosynthesis; UDP-D-xylose formation; UDP-D-xylose synthesis
Parent terms: is a nucleotide-sugar biosynthetic process; is a UDP-D-xylose metabolic process
